Disease: lissencephaly 6
Species: Rattus norvegicus
Database: Rat Genome Database disease ontology annotations
Description: A microlissencephaly characterized by severe microcephaly, developmental delay, lissencephaly, pachygyria, and hypoplasia of the corpus callosum that has material basis in homozygous or compound heterozygous mutation in the KATNB1 gene on chromosome 16q21.
Identifier: DOID:0112236
Synonyms: KATNB1-RELATED CONDITION; LIS6; lissencephaly 6 with microcephaly
Parent terms: is a autosomal recessive disease; is a microlissencephaly; is a microcephaly
Evidence codes: ISO sequence orthology

Genes annotated directly (1):
- Katnb1 (katanin regulatory subunit B1): ISO from OMIM; ISO from ClinVar PMID:25521378
